Disease: long QT syndrome 15
Species: Homo sapiens
Database: Alliance of Genome Resources disease annotations
Description: A long QT syndrome that has material basis in dominant inheritance of mutation in the CALM2 gene on chromosome 2p21.
Identifier: DOID:0110656
Synonyms: LQT15
Parent terms: is a autosomal dominant disease; is a long QT syndrome
Evidence codes: IAGP association of genotype and phenotype

Associated genes (1):
- CALM2 (calmodulin 2): implicated, IAGP
